Organism: Homo sapiens
Source: miEAA, GO Annotations indirect mature

microRNAs (5):
- hsa-miR-1226-3p
- hsa-miR-128-3p
- hsa-miR-137-3p
- hsa-miR-206
- hsa-miR-22-3p

microRNA set: mesoderm morphogenesis (GO:0048332)
